Organism: Homo sapiens
Source: ChEA3 tissue library, urinary
Content: genes co-expressed with the factor in samples of this tissue

Co-expressed genes (300):
SCGB2A2, SCGB1D4, ELAPOR1, SCGB2A1, GAB4, PADI6, SPDEF, PGR, BEX5, CPLX2, PPP1R26P5, RP11-790I12.6, AC079355.1, AQP5, PRR20C, PRAMEF30P, AC105342.1, RP11-432M8.5, TBC1D28, USP17L9P, RP11-793H4.1, C4orf50, ESR1, AQP12B, BPIFB3,
FAM231C, GLYATL2, OR2Z1, SCN10A, PRR20A, PRR20B, PRR20D, PRR20E, RP5-1121H13.1, PSG6, CAMP, CH17-248H7.3, RGS8, CAPS, NEFHP1, CT476828.21, CT476828.5, CTC-459F4.7, CNGA2, RP11-321E2.2, FOXA2, NLRP5, ZNF773, LEFTY1, CCNA1,
RP11-402P6.15, RP11-1267H10.4, RP11-358N4.6, FGF3, ANHX, RCC2P3, OPN1MW3, DNM1P34, DUX4L17, NLRP13, TMEM278, ROCK1P1, REXO1L1P, CDC27P1, ABCC12, OTOG, RP11-589M2.1, RP11-204E4.4, CLUHP4, CARD9, TH, DUX4L19, NLRP4, FCRL4, DUX4L26,
CTD-2557P19.4, MROH2A, GOLGA6L22, TRBV12-5, RP11-1109M24.15, PSG11, GOLGA6L2, TCP11X3P, H2BC9, LCN8, DNAH9, TFF3, H4C6, CH507-254M2.6, TTLL8, KLF18, RP11-402P6.9, USP17L11, CRHR2, DUX4L34, PPP1R26P2, GPR26, RP11-704M14.2, DUX4L18, ANKRD65,
CHEK2P2, RBM22P6, DUX4L16, RP11-358N4.3, ST6GALNAC2P1, RP11-632K20.6, GRK1, SPATA31B1P, CT476828.20, OR8H1, KRTAP3-4P, SPATA31E2P, MYBPC3, PSG7, ZAN, ACTR3BP2, H3C7, SIGLEC27P, PABPC1P8, DTNA, TARS2P1, RDH16, RP11-12A20.6, HHATL, RP5-1025A1.2,
SPATA31D5P, UGT2B11, SPATA31A3, AC007136.1, H3C8, OBP2B, MED9, CLUHP11, AC008132.13, MROH5, GOLGA8F, ELL2P4, MUC12, ADAM30, DPY19L2P2, RBMXL3, CNGA3, RP11-56P9.10, ADAMTS7P3, TRIM67, GUCY2GP, RP11-313I2.7, RP1-272E8.2, SALL4P2, KIF2B,
RP11-308D16.2, NXF3, RP11-492C2.1, H2AC16, H4C1, OR5D17P, AE000660.4, SCGB1D1, NOL8P1, FAM47C, MYT1L, DNAH10, H4C14, RP13-279N23.2, WDR87, RP11-554D14.1, RP11-75A9.1, NOS2P3, AC016908.1, TOPORSLP, RNASE10, SP7, AC152010.1, SLC22A25, RP11-153I24.5,
RP11-10O17.1, CECR7, CSMD2, ACE3P, SOX17, WIF1, IRF5P1, HTN1, GRAMD4P3, CTAG1B, MRPS5, AC073135.4, C12orf60, GOLGA8G, UBTFL2, OR4G3P, U82695.5, ANKRD66, KIR3DL1, CBLL2, CREB3L4, RP11-250H24.2, H4C11, H1-3, NXF4,
GSG1, SLC22A20P, LDHAL6CP, RP11-153M7.3, ITIH6, PGM5P2, DRD3, CEACAM3, OR4F8P, CFAP54, OR5A2, RP11-126O22.3, XKR9, SCGB1D2, RP11-497J7.1, GADL1, TSPY10, UNC80, ARHGAP22, RP11-189G24.2, RASEF, KRTAP21-4P, SV2B, RP11-374M1.10, H1-1,
SPATA31D1, GLIPR1L2, AC009299.4, RP11-497J7.4, SAGE2P, MAS1LP1, CLUHP8, H4C4, PACRGL, HERC2P5, HERC2P8, ZNF705G, FOXR2, C3P1, TPRX1, CU104787.1, TOGARAM2, H2BC14, ACBD7, ANKRD30B, SAGE4P, TRIM51EP, RP11-1081L13.3, USP17L6P, PRNT,
C4orf36, SALL4P6, SH2D4B, TECTB, FAM186A, DDX53, COL20A1, AC008072.1, MGAT4C, AGBL1, MORC4, MAGEB4, RP11-1212A22.7, TBC1D8B, CYSLTR1, ACTL11P, IGHVII-1-1, RP11-404K5.2, SLC9A3P3, GOLGA6L16P, TMEM212, OR5D2P, DUX4L25, GOLGA6A, SPATA31F1,
DNAI2, RP11-822E23.6, TLR12P, KLRD1, RBP3, METTL15P3, POTEC, GYG2P1, REDIC1, GRM4, RILPL2, OR4B1, PARP15, DUX4L33, RPL13AP17, RP11-107P7.6, KCNE4, HTN3, OR4A40P, ADAM3A, H2AC21, FGF13, PCDHA4, TREML4, TBC1D29P

Transcription factor: SOHLH1 (spermatogenesis and oogenesis specific basic helix-loop-helix 1)
